# 18757432-Table1a

Organism: Homo sapiens
Source: Harmonizome dataset GeneSigDB Published Gene Signatures
Set type: PubMedID
Association: gene-PubMedID associations by PubMedID of publication reporting gene signature
Measurement: association by data aggregation

Genes (27):
ADAM18, ADAM2, ADAM32, ADAM9, ADGRA2, ADRB3, ASH2L, BAG4, BRF2, DDHD2, EIF4EBP1, ERLIN2, GOT1L1, HTRA4, IDO2, LETM2, LSM1, NSD3, PLEKHA2, PLPBP, PLPP5, RAB11FIP1, RPS20P22, STAR, TACC1,
TM2D2, ZNF703

Study: PMID:18757432
Link: http://genesigdb.org/genesigdb/signaturedetail.jsp?signatureId=18757432-Table1a
